GOBP_NEGATIVE_REGULATION_OF_IRE1_MEDIATED_UNFOLDED_PROTEIN_RESPONSE
Mus musculus, MSigDB 2026.2.Mm, GO biological process

negative regulation of IRE1-mediated unfolded protein response

Exact source: GO:1903895

Members (7):
- Bfar (bifunctional apoptosis regulator)
- Ddrgk1 (DDRGK domain containing 1)
- Dnajb9 (DnaJ heat shock protein family (Hsp40) member B9)
- Hspa5 (heat shock protein family A (Hsp70) member 5)
- Pdia6 (protein disulfide isomerase associated 6)
- Tmbim6 (transmembrane BAX inhibitor motif containing 6)
- Ufl1 (UFM1 specific ligase 1)
